Organism: Homo sapiens
Source: Harmonizome dataset DisGeNET Gene-Disease Associations
Set type: disease
Association: gene-disease associations curated from genetic association studies
Measurement: genetic association by data aggregation from genome-wide association and other genetic association studies

Genes (8):
- ATP7B (ATPase copper transporting beta)
- CP (ceruloplasmin)
- PANK2 (pantothenate kinase 2)
- HFE (homeostatic iron regulator)
- SLC40A1 (solute carrier family 40 member 1)
- HAMP (hepcidin antimicrobial peptide)
- BDNF (brain derived neurotrophic factor)
- FXN (frataxin)

Gene list: Ceruloplasmin Deficiency
Link: https://www.disgenet.org/browser/0/1/0/C0878682
